Organism: Homo sapiens
Source: PathWhiz, Enrichment Map gene sets

Genes (80):
AARS1, FAU, RACK1, RPL10, RPL10A, RPL11, RPL12, RPL13, RPL13A, RPL14, RPL15, RPL17, RPL18, RPL18A, RPL19, RPL21, RPL22, RPL23, RPL23A, RPL24, RPL26, RPL27, RPL27A, RPL28, RPL29,
RPL3, RPL30, RPL31, RPL32, RPL34, RPL35, RPL35A, RPL36, RPL36A, RPL37, RPL37A, RPL38, RPL39, RPL4, RPL41, RPL5, RPL6, RPL7, RPL7A, RPL8, RPL9P8, RPLP0, RPLP1, RPLP2, RPS10,
RPS11, RPS12, RPS13, RPS14, RPS15, RPS15A, RPS16, RPS17, RPS18, RPS19, RPS2, RPS20, RPS21, RPS23, RPS24, RPS25, RPS26, RPS27, RPS28, RPS29, RPS3, RPS3A, RPS4X, RPS5, RPS6,
RPS7, RPS8, RPS9, RPSA, UBA52

Pathway: Protein Synthesis: Alanine
Identifier: PW101384
